Organism: Schizosaccharomyces pombe
Source: PomBase single-locus phenotype annotations

Genes whose perturbation gives this phenotype (1):
- pst1 (Clr6 I prime and Rpd3L histone deacetylase complex subunit Pst1): pst1-1 (partial_amino_acid_deletion, Not assayed or wild type, Chromatin immunoprecipitation experiment) PMID:17450151

Phenotype: increased histone H3-K9 acetylation at promoter during vegetative growth
A cellular process phenotype observed in the vegetative growth phase of the life cycle in which the acetylation of lysine at position 9 of histone H3 in one or more promoter regions occurs to a greater extent than normal.
Identifier: FYPO:0007636
Synonyms: increased histone H3K9 acetylation at promoter during vegetative growth
Parent terms: is a increased histone H3-K9 acetylation during vegetative growth
